PARS2
Homo sapiens, miEAA, NPInter mature

microRNAs (8):
- hsa-miR-196b-3p
- hsa-miR-551b-3p
- hsa-miR-3164
- hsa-miR-526b-3p
- hsa-miR-196a-3p
- hsa-miR-4261
- hsa-miR-140-3p
- hsa-miR-98-5p
